Organism: Rattus norvegicus
Source: Gene Ontology annotations
Aspect: biological process
Evidence codes: IBA biological aspect of ancestor; IDA direct assay; IEA electronic annotation; ISO sequence orthology; ISS sequence or structural similarity; TAS traceable author statement

Genes annotated directly (5):
- Gls (glutaminase): acts upstream of or within, ISO | involved in, TAS PMID:1918000; ISS; IBA; ISO
- Gls2 (glutaminase 2): involved in, IBA
- Glud1 (glutamate dehydrogenase 1): involved in, ISO
- Got2 (glutamic-oxaloacetic transaminase 2): involved in, ISO
- Ppat (phosphoribosyl pyrophosphate amidotransferase): involved in, IDA PMID:8463258

Genes annotated directly: involved in, IEA; ISO (5):
- Aldh18a1 (aldehyde dehydrogenase 18 family, member A1)
- Oat (ornithine aminotransferase)
- Pycr1 (pyrroline-5-carboxylate reductase 1)
- Pycr2 (pyrroline-5-carboxylate reductase 2)
- Pycr3 (pyrroline-5-carboxylate reductase 3)

GO term: L-glutamine catabolic process
The chemical reactions and pathways resulting in the breakdown of L-glutamine.
Identifier: GO:0006543
Synonyms: glutamine breakdown; glutamine catabolism; glutamine degradation
Parent terms: is a L-glutamine metabolic process; is a amino acid catabolic process; is a proteinogenic amino acid catabolic process
